non-motile cilium assembly
Macaca mulatta, Gene Ontology annotations

The aggregation, arrangement and bonding together of a set of components to form a non-motile cilium.

Identifier: GO:1905515
Synonyms: non-motile cilium formation; nonmotile cilium assembly; nonmotile cilium formation
Parent terms: is a cilium assembly
Aspect: biological process
Evidence codes: IBA biological aspect of ancestor; IEA electronic annotation

Genes annotated directly (6):
- ARL13B (ADP ribosylation factor like GTPase 13B): involved in, IEA; IBA
- FUZ (fuzzy planar cell polarity protein): involved in, IEA; IBA
- PCM1 (pericentriolar material 1): involved in, IBA; IEA
- TMEM107 (transmembrane protein 107): involved in, IBA; IEA
- TMEM17 (transmembrane protein 17): involved in, IBA; IEA
- TTC8 (tetratricopeptide repeat domain 8): involved in, IEA; IBA

Genes annotated directly: involved in, IEA (12):
- BBS1 (Bardet-Biedl syndrome 1)
- BBS10 (Bardet-Biedl syndrome 10)
- BBS2 (Bardet-Biedl syndrome 2)
- BBS7 (Bardet-Biedl syndrome 7)
- C2CD3 (C2 domain containing 3 centriole elongation regulator)
- CEP126 (centrosomal protein 126)
- CEP89 (centrosomal protein 89)
- DCTN1 (dynactin subunit 1)
- ENKD1 (enkurin domain containing 1)
- KCNJ10 (potassium inwardly rectifying channel subfamily J member 10)
- KCNQ1 (potassium voltage-gated channel subfamily Q member 1)
- PIBF1 (progesterone immunomodulatory binding factor 1)

Genes annotated directly: involved in, IBA (14):
- TMEM80 (transmembrane protein 80)
- CC2D2A (coiled-coil and C2 domain containing 2A)
- RPGRIP1L (RPGRIP1 like)
- IFT88 (intraflagellar transport 88)
- IFT57 (intraflagellar transport 57)
- TMEM216 (transmembrane protein 216)
- HIGD1A (HIG1 hypoxia inducible domain family member 1A)
- RPGRIP1 (RPGR interacting protein 1)
- GORAB (golgin, RAB6 interacting)
- CEP290 (centrosomal protein 290)
- ARL13A (ADP ribosylation factor like GTPase 13A)
- TBC1D32 (TBC1 domain family member 32)
- IFT122 (intraflagellar transport 122)
- NPHP1 (nephrocystin 1)
